Carey-Fineman-Ziter syndrome 1
Rattus norvegicus, Rat Genome Database disease ontology annotations

A Carey-Fineman-Ziter syndrome characterized by hypotonia, Moebius sequence (bilateral congenital facial palsy with impairment of ocular abduction), Pierre Robin complex (micrognathia, glossoptosis, and high-arched or cleft palate), delayed motor milestones, and failure to thrive that has material basis in homozygous or compound heterozygous mutation in the MYMK gene on chromosome 9q34.

Identifier: DOID:0061115
Synonyms: CFZS1
Parent terms: is a autosomal recessive disease; is a Carey-Fineman-Ziter syndrome
Evidence codes: ISO sequence orthology

Genes annotated directly (1):
- Mymk (myomaker, myoblast fusion factor): ISO from OMIM; ISO from ClinVar PMID:25741868
